ATF3 human tf ARCHS4 coexpression
Homo sapiens, Enrichr library ARCHS4 TFs Coexp

Set type: genes whose expression correlates most with the named gene across public RNA-seq samples
Resource: http://amp.pharm.mssm.edu/archs4

Genes (299):
CCL3L3, ADORA2A, TMEM51, GNA13, NEURL3, FOLR2, SIGLEC1, CTSH, CD83, LACTB, PTGS2, CTSB, FLVCR2, SLC31A2, CHMP4B, GADD45B, GPR84, ARHGAP10, FTH1, TM4SF19-DYNLT2B, SRXN1, IFI30, OTUD1, ASAH1, CYP27A1,
SGK1, ZMYND15, HSPA6, IL1RN, DSE, GLA, FPR3, TRAF1, MSC, PLEKHM2, PDGFB, OCSTAMP, COXFA4L3, KDM6B, DCSTAMP, SLC43A3, EPOP, TNIP3, MS4A7, NFKBIE, ARL5B, TNFRSF1B, NR1H3, HBEGF, PPIF,
KLF6, HMOX1, CEBPB, EGR2, IER5, NR4A3, TNS3, SPSB1, CREG1, THBD, FCGRT, INSIG1, STAB1, ITPKC, PARP12, CSF1, KCNK13, MAN2B1, TM4SF19, IL27, SESN2, MSR1, RP1-47A17.1, OLR1, PLA2G7,
TFEC, PILRA, RSAD2, ABTB2, C1QC, FUCA1, CD68, KMO, CXCL2, P2RX4, NFKBIZ, ADRA2B, SMAD7, ATP13A3, SLC28A3, HSPA1A, NPL, CD40, EMILIN2, JUND, C1QA, LILRB4, ADAP2, SLC15A3, GBP1,
IL4I1, IL6, TNFAIP2, CEBPD, MFSD2A, CAPG, CCR5, GPNMB, CLCF1, DUSP5, LDHAL6B, RP11-486B10.4, CSTB, PPP1R15A, PXDC1, PIK3R5, RAB7B, CD84, MAFG, GNS, GPR137B, HLX, CD163L1, BCL2A1, B4GALT5,
ETS2, STX11, LGMN, LAMP1, NINJ1, TNFAIP6, NIPAL4, MAP3K8, RGL1, SLC7A11, CD86, CTSD, ETV3, KCNJ5-AS1, CXCL3, CCL3, ATF4, RAPGEF1, USP12, PNP, TYROBP, IFIH1, SLC2A6, TNIP1, MGAT1,
IL1A, ADGRE2, SOCS3, SLC43A2, PIK3AP1, MAFB, TOM1, C3AR1, CXCL16, TREM2, MAPKAPK2, ITPRIP, MNMIP1, NR4A1, PFKFB3, RELB, ZNFX1, ZFP36, IL1B, TMEM150B, BRD2, RASL11A, IL15RA, SQOR, EHD1,
C11orf96, BHLHE40, MREG, CSRNP1, PLD3, ZFYVE26, NFKB1, LILRB2, TNFSF9, ZC3H12A, ICAM1, IL10RA, RAB20, PIM3, RND1, TYMP, PLK3, ATP6V0D2, IRF5, ZNF385A, RNASE1, CTSL, NFKB2, CH507-9B2.1, PKD2L1,
GRAMD1A, RP11-12A2.1, BCL3, OASL, ACOD1, RGCC, PI4K2A, GCH1, CCRL2, LONRF3, VSIG4, RP11-528A10.1, DUSP2, SGPP2, IL10, FFAR3, MAFK, SERTAD1, HK2, EMP1, PLAUR, GPR132, CH507-42P11.8, CCR1, BATF2,
DNAJB1, WI2-1896O14.1, CHIT1, RNF19B, DRAM1, FTL, METRNL, AMPD3, SOCS1, NFKBIA, IL18BP, SLAMF7, TNFAIP3, IRAK2, CD274, MAP2K3, GRN, MMP9, CTSZ, CD163, FOSL2, TRIB1, JUN, HEXB, ETV3L,
MYO9B, NPC2, PPP1R15B, SRC, SLC26A11, SLC25A25, FNIP2, SNAI1, KLF4, SNX9, PSAP, LILRB5, ACP5, DOT1L, ARHGAP31, LILRB1, PLEK, BTG2, SOD2, HELZ2, ABCD1, LHFPL2, SLC49A3, TNF, STX4,
ADPRH, MCL1, FOSB, NECTIN2, SPHK1, TICAM1, NFE2L2, CD4, TRIP10, CCL2, IER3, GEM, PTPN1, CD80, VPS37C, MS4A4A, CDKN1A, SERPINB2, RP11-443P15.2, GM2A, RELT, C5AR1, DAGLA, CXCL8
